PBRM1 (polybromo 1)
Homo sapiens, GTRD 20.06

Method: at least one ChIP-seq meta-cluster of the factor in the promoter, -1000 to +100 bp from the transcription start site

Bound genes (9):
- NPAS1 (neuronal PAS domain protein 1)
- ENSG00000263963
- NR2F6 (nuclear receptor subfamily 2 group F member 6)
- MTND5P11 (MT-ND5 pseudogene 11)
- STK24 (serine/threonine kinase 24)
- TSC22D2 (TSC22 domain family member 2)
- INSYN1 (inhibitory synaptic factor 1)
- ENSG00000224418
- TMEM229A (transmembrane protein 229A)
